# mucolipidosis

Organism: Mus musculus
Source: Alliance of Genome Resources disease annotations
Evidence codes: IEA electronic annotation

A lipid storage disease that is characterized by increased storage of carbohydrates and lipids.

Associated genes (3):
- Gnptab (N-acetylglucosamine-1-phosphate transferase, alpha and beta subunits): implicated via orthology, IEA based on gnptab (Dre)
- Lyset (lysosomal enzyme trafficking factor): implicated via orthology, IEA based on lyset (Dre)
- Neu1 (neuraminidase 1): implicated via orthology, IEA based on NEU1 (Hsa)

Further genes annotated to more specific terms (8):
Cdc42, Gnptg, Mcoln1, Mcoln2, Mcoln3, Myo5a, Myo5b, Myo5c

Identifier: DOID:0080488
Synonyms: mucolipidoses
Parent terms: is a lipid storage disease
Child terms with annotated genes: mucolipidosis II alpha/beta (1); mucolipidosis III alpha/beta (1); mucolipidosis type IV (3); mucolipidosis III gamma (1); glycoproteinosis (10)
